Organism: Homo sapiens
Source: miEAA, GO Annotations mature

microRNAs (84):
- hsa-let-7a-5p
- hsa-let-7e-5p
- hsa-let-7i-5p
- hsa-miR-1-3p
- hsa-miR-100-3p
- hsa-miR-101-3p
- hsa-miR-103a-3p
- hsa-miR-106a-5p
- hsa-miR-106b-5p
- hsa-miR-107
- hsa-miR-10b-5p
- hsa-miR-125b-5p
- hsa-miR-126-3p
- hsa-miR-1271-5p
- hsa-miR-128-3p
- hsa-miR-132-3p
- hsa-miR-133b
- hsa-miR-134-5p
- hsa-miR-135b-5p
- hsa-miR-138-5p
- hsa-miR-144-3p
- hsa-miR-145-5p
- hsa-miR-146a-5p
- hsa-miR-148a-3p
- hsa-miR-148b-3p
- hsa-miR-15a-5p
- hsa-miR-15b-5p
- hsa-miR-16-5p
- hsa-miR-17-5p
- hsa-miR-181a-5p
- hsa-miR-181b-5p
- hsa-miR-181c-5p
- hsa-miR-181d-5p
- hsa-miR-182-5p
- hsa-miR-19b-3p
- hsa-miR-200b-3p
- hsa-miR-200c-3p
- hsa-miR-204-5p
- hsa-miR-205-5p
- hsa-miR-208a-3p
- hsa-miR-20a-5p
- hsa-miR-21-3p
- hsa-miR-21-5p
- hsa-miR-210-3p
- hsa-miR-212-3p
- hsa-miR-218-5p
- hsa-miR-221-3p
- hsa-miR-222-3p
- hsa-miR-24-3p
- hsa-miR-27a-3p
- hsa-miR-27a-5p
- hsa-miR-27b-3p
- hsa-miR-28-5p
- hsa-miR-298
- hsa-miR-299-5p
- hsa-miR-29a-3p
- hsa-miR-29b-3p
- hsa-miR-29c-3p
- hsa-miR-31-5p
- hsa-miR-345-5p
- hsa-miR-346
- hsa-miR-365a-3p
- hsa-miR-365b-3p
- hsa-miR-378a-5p
- hsa-miR-379-5p
- hsa-miR-483-5p
- hsa-miR-495-3p
- hsa-miR-499a-3p
- hsa-miR-499a-5p
- hsa-miR-503-5p
- hsa-miR-518b
- hsa-miR-520b-3p
- hsa-miR-520c-3p
- hsa-miR-520e-3p
- hsa-miR-590-3p
- hsa-miR-590-5p
- hsa-miR-6086
- hsa-miR-659-3p
- hsa-miR-877-3p
- hsa-miR-9-5p
- hsa-miR-92a-3p
- hsa-miR-939-5p
- hsa-miR-96-5p
- hsa-miR-98-5p

microRNA set: miRNA-mediated gene silencing by inhibition of translation (GO:0035278)
